Compounds and their targets, Probes & Drugs
Organism: Homo sapiens

PD243180: FGFR2 (biochemical pActivity 4.8); FGFR1 (biochemical pActivity 4.82)
PD234815: FGFR2 (biochemical pActivity 5.89); FGFR1 (biochemical pActivity 5.51); FGFR4 (covalent; biochemical pActivity 8.43; cellular pActivity 8.43)
FGFR4-IN-5: FGFR2 (biochemical pActivity 6.3; cellular pActivity 6.08); FGFR4 (inhibitor; covalent; biochemical pActivity 8.19; cellular pActivity 8.06)
FGFR2-IN-1: FGFR2 (biochemical pActivity 6.85); FGFR3 (biochemical pActivity 5.66); FGFR1 (biochemical pActivity 6.34)
FGFR3-IN-5: FGFR2 (biochemical pActivity 7.76); FGFR3 (biochemical pActivity 8.46); FGFR1 (biochemical pActivity 7.17)
PD168841: FGFR2 (biochemical pActivity 8.14); FGFR1 (covalent; biochemical pActivity 7.85)
PD134473: FGFR2 (biochemical pActivity 8.7)
PD168842: FGFR2 (biochemical pActivity 8.7); FGFR1 (covalent; biochemical pActivity 9.4)
DGY-09-068: FGFR2 (cellular pActivity 7.03)
DGY-09-077: FGFR2 (cellular pActivity 7.14)
DGY-09-038: FGFR2 (cellular pActivity 7.2)
DGY-11-123: FGFR2 (cellular pActivity 7.23)
DGY-09-036: FGFR2 (cellular pActivity 7.27)
DGY-09-037: FGFR2 (cellular pActivity 7.29)
DGY-09-192: FGFR2 (cellular pActivity 7.31); FGFR1 (cellular pActivity 8.36)
DGY-11-122: FGFR2 (cellular pActivity 7.37)
DGY-09-074: FGFR2 (cellular pActivity 7.38)
LC-MB3: FGFR2 (cellular pActivity 7.38)
DGY-09-073: FGFR2 (cellular pActivity 7.48)
NJH-05-044: FGFR2 (cellular pActivity 7.48)
NJH-05-166: FGFR2 (cellular pActivity 7.52)
NJH-05-043: FGFR2 (cellular pActivity 7.52)
DGY-09-041: FGFR2 (cellular pActivity 7.64)
NJH-05-123: FGFR2 (cellular pActivity 7.8)
LC-MB12: FGFR2 (cellular pActivity 7.93)
NJH-05-132: FGFR2 (cellular pActivity 8.0)
PD235488: FGFR2 (covalent; biochemical pActivity 5.65); EGFR (biochemical pActivity 8.27)
PD235475: FGFR2 (covalent; biochemical pActivity 6.17)
PD235493: FGFR2 (covalent; biochemical pActivity 6.62)
PD235491: FGFR2 (covalent; biochemical pActivity 6.68)
PD235478: FGFR2 (covalent; biochemical pActivity 6.68); KDR (biochemical pActivity 5.15)
PD235482: FGFR2 (covalent; biochemical pActivity 7.24); EGFR (biochemical pActivity 8.92)
PD235480: FGFR2 (covalent; biochemical pActivity 7.47); KDR (biochemical pActivity 5.47)
PD235487: FGFR2 (covalent; biochemical pActivity 7.77); EGFR (biochemical pActivity 6.96)
PD235481: FGFR2 (covalent; biochemical pActivity 7.96); KDR (biochemical pActivity 5.75)
PD235483: FGFR2 (covalent; biochemical pActivity 8.47); KDR (biochemical pActivity 5.43)
Alofanib: FGFR2 (inhibitor; biochemical pActivity 8.0)
fanregratinib: FGFR2 (inhibitor; biochemical pActivity 8.22); FGFR1 (inhibitor; biochemical pActivity 8.22); FGFR3 (inhibitor; biochemical pActivity 8.22)
PD084886: FGFR3 (biochemical pActivity 5.34); FLT1 (biochemical pActivity 5.5); FGFR1 (biochemical pActivity 7.13)
PD234621: FGFR3 (biochemical pActivity 5.55); FGFR4 (covalent; biochemical pActivity 6.56; cellular pActivity 6.56); FGFR1 (biochemical pActivity 6.09)
